Organism: Homo sapiens
Source: miEAA, miRTarBase mature

microRNAs (80):
hsa-miR-106a-5p hsa-miR-106b-5p hsa-miR-124-3p hsa-miR-128-3p hsa-miR-1304-3p hsa-miR-1307-3p hsa-miR-132-3p hsa-miR-142-3p hsa-miR-143-5p hsa-miR-144-3p hsa-miR-145-5p hsa-miR-16-1-3p hsa-miR-17-5p hsa-miR-20a-5p hsa-miR-20b-5p hsa-miR-298 hsa-miR-301a-5p hsa-miR-301b-5p hsa-miR-302a-3p hsa-miR-302b-3p hsa-miR-302c-3p hsa-miR-302d-3p hsa-miR-302e hsa-miR-331-5p hsa-miR-345-5p
hsa-miR-3650 hsa-miR-3665 hsa-miR-3682-5p hsa-miR-3689d hsa-miR-3690 hsa-miR-371a-5p hsa-miR-371b-5p hsa-miR-372-3p hsa-miR-372-5p hsa-miR-373-3p hsa-miR-373-5p hsa-miR-376c-3p hsa-miR-3944-5p hsa-miR-3973 hsa-miR-4254 hsa-miR-4284 hsa-miR-4464 hsa-miR-4638-5p hsa-miR-4666a-5p hsa-miR-4678 hsa-miR-4695-3p hsa-miR-4707-3p hsa-miR-4729 hsa-miR-4731-5p hsa-miR-4748
hsa-miR-4772-3p hsa-miR-484 hsa-miR-496 hsa-miR-5087 hsa-miR-5089-5p hsa-miR-512-3p hsa-miR-519d-3p hsa-miR-520a-3p hsa-miR-520b-3p hsa-miR-520c-3p hsa-miR-520d-3p hsa-miR-520e-3p hsa-miR-520g-3p hsa-miR-520h hsa-miR-526b-3p hsa-miR-5589-5p hsa-miR-5696 hsa-miR-579-3p hsa-miR-616-5p hsa-miR-619-5p hsa-miR-6506-5p hsa-miR-657 hsa-miR-664b-3p hsa-miR-6741-3p hsa-miR-6819-3p
hsa-miR-6877-3p hsa-miR-6890-3p hsa-miR-7849-3p hsa-miR-8068 hsa-miR-93-5p

microRNA set: TSPAN6
